Disease: retinitis pigmentosa 60
Species: Danio rerio
Database: Alliance of Genome Resources disease annotations
Description: A retinitis pigmentosa that has material basis in mutation in the PRPF6 gene on chromosome 20q13.33.
Identifier: DOID:0110411
Synonyms: RP60
Parent terms: is a autosomal dominant disease; is a retinitis pigmentosa
Evidence codes: IEA electronic annotation

Associated genes (1):
- prpf6 (PRP6 pre-mRNA processing factor 6 homolog (S. cerevisiae)): implicated via orthology, IEA based on PRPF6 (Hsa)
